Organism: Homo sapiens
Source: Harmonizome dataset Pathway Commons Protein-Protein Interactions
Set type: interacting protein
Association: protein-protein associations from low-throughput or high-throughput protein-protein interaction data
Measurement: association by data aggregation

Genes (43):
TUBB6, ASPSCR1, NPLOC4, ALPP, PLAA, COPA, GSK3B, TUBA1C, PSMD2, CCT8, RUVBL1, BAG3, PRKDC, EEF1A2, FLOT1, SYVN1, UFD1, MCFD2, HSPA1B, VCP, DERL1, UBC, DST, NSFL1C, SEPTIN9,
XPO6, TRIM25, CAV1, HERPUD1, UGGT1, ELAVL1, RPS3, FAF2, ZC3H7B, LIMA1, APP, VPS39, IRS4, CANX, LMAN1, VCPIP1, RUVBL2, HNRNPU

Set: UBXN6
UBX domain protein 6.  (NCBI Entrez Gene Database, 80700)
Link: http://www.ncbi.nlm.nih.gov/gene/80700
